PNPLA6 (Homo sapiens): relations recorded in curated interaction databases

PNPLA6 interacts with AGRN (BioGRID) [PMID 29872149]; ANKRD55 (BioGRID) [PMID 31620119]; B2M (IntAct) [PMID 28169297]; BAX (IntAct/BioGRID) [PMID 26496610]; BRD1 (BioGRID) [PMID 31753913]; C3orf52 (BioGRID) [PMID 33961781]; CAMK2D (IntAct/BioGRID) [PMID 32707033]; CANX (BioGRID) [PMID 35271311]; CCNF (BioGRID) [PMID 36114006]; CD79B (IntAct/BioGRID) [PMID 28514442, 33961781]; CDH5 (IntAct/BioGRID) [PMID 28514442, 33961781]; CHRND (BioGRID) [PMID 33961781]; CLEC16A (BioGRID) [PMID 36538041]; CLRN2 (BioGRID) [PMID 33961781]; COQ8A (IntAct/BioGRID) [PMID 32707033]; CTDP1 (IntAct/BioGRID) [PMID 31240132]; CTLA4 (BioGRID) [PMID 33961781]; CUL3 (BioGRID) [PMID 35563538]; CXCR4 (BioGRID) [PMID 33961781]; CYLD (BioGRID) [PMID 31067453]; DNAJC1 (BioGRID) [PMID 33957083]; DOT1L (BioGRID) [PMID 35850772]; EFNB2 (BioGRID) [PMID 33961781]; EGLN3 (BioGRID) [PMID 26972000]; EMD (BioGRID) [PMID 23443559].
PNPLA6 interacts with ESR1 (IntAct/BioGRID) [PMID 31527615]; ESR2 (BioGRID) [PMID 29509190]; EVA1B (BioGRID) [PMID 33961781]; EVA1C (IntAct/BioGRID) [PMID 26186194, 28514442, 33961781]; FAF2 (BioGRID) [PMID 26389662]; FAXC (BioGRID) [PMID 33961781]; FBXW7 (BioGRID) [PMID 33658012]; FSCN1 (BioGRID) [PMID 31298480]; GDI1 (IntAct/BioGRID) [PMID 26496610]; GPRASP2 (BioGRID) [PMID 24778252]; GRK5 (BioGRID) [PMID 22952844]; HAVCR2 (IntAct/BioGRID) [PMID 28514442, 33961781]; HCST (BioGRID) [PMID 33961781]; HFE (BioGRID) [PMID 33961781]; HIF1A (BioGRID) [PMID 27320910]; HLA-DPA1 (BioGRID) [PMID 26186194, 33961781]; HLA-DQA1 (BioGRID) [PMID 33961781]; HNF4A (BIND) [PMID 14988562]; HNRNPL (BioGRID) [PMID 28611215]; HSCB (IntAct/BioGRID) [PMID 28380382]; IFNLR1 (BioGRID) [PMID 33961781]; IL17RA (BioGRID) [PMID 33961781]; ILK (IntAct/BioGRID) [PMID 26496610]; INS (BioGRID) [PMID 32457219]; JAK3 (IntAct/BioGRID) [PMID 32707033].
PNPLA6 interacts with KCNS3 (IntAct/BioGRID) [PMID 28514442, 33961781]; LMBR1L (BioGRID) [PMID 31073040]; LRP3 (BioGRID) [PMID 33961781]; LRRTM1 (IntAct/BioGRID) [PMID 28514442, 33961781]; MEN1 (BioGRID) [PMID 35850772]; MMGT1 (IntAct/BioGRID) [PMID 26496610]; MOV10 (BioGRID) [PMID 22658674]; MRAP2 (IntAct/BioGRID) [PMID 28514442, 33961781]; MYC (BioGRID) [PMID 29467282]; NEUROG3 (BioGRID) [PMID 33961781]; NKAIN1 (BioGRID) [PMID 33961781]; NTRK1 (BioGRID) [PMID 25921289]; NUP35 (BioGRID) [PMID 32344865]; NXF1 (BioGRID) [PMID 22658674]; PCDHB11 (BioGRID) [PMID 33961781]; PCDHB16 (IntAct/BioGRID) [PMID 28514442, 33961781]; PCDHB3 (BioGRID) [PMID 33961781]; PCDHB6 (BioGRID) [PMID 33961781]; PCDHGB5 (BioGRID) [PMID 33961781]; PCDHGC4 (BioGRID) [PMID 33961781]; PCDHGC5 (BioGRID) [PMID 33961781]; PDCD1 (IntAct/BioGRID) [PMID 28514442, 33961781]; PDE3A (BioGRID) [PMID 33961781]; PGRMC2 (BioGRID) [PMID 35271311]; PLD3 (BioGRID) [PMID 35007762].
PNPLA6 interacts with PLXDC2 (BioGRID) [PMID 33961781]; PNPLA7 (BioGRID) [PMID 33961781]; PPIB (IntAct/BioGRID) [PMID 30021884]; PRKN (BioGRID) [PMID 35509820]; RAD51D (IntAct/BioGRID) [PMID 34591612]; RAMP2 (BioGRID) [PMID 33961781]; RHOA (BioGRID) [PMID 31871319]; RPS6KL1 (IntAct/BioGRID) [PMID 32707033]; RYBP (IntAct) [PMID 34316702]; SDC2 (BioGRID) [PMID 33961781]; SLC13A1 (BioGRID) [PMID 18407958]; STIM1 (BioGRID) [PMID 33961781]; TEX264 (BioGRID) [PMID 26186194]; TOP3B (BioGRID) [PMID 35748872]; TRIM67 (BioGRID) [PMID 36215168]; TSPAN17 (IntAct/BioGRID) [PMID 26186194, 28514442]; TTYH1 (BioGRID) [PMID 33961781]; UBE2A (BioGRID) [PMID 28031328]; VIPR1 (BioGRID) [PMID 33961781]; ZNRF4 (IntAct/BioGRID) [PMID 28514442, 32614325, 33961781]; ZRANB1 (BioGRID) [PMID 35944360].